Organism: Homo sapiens
Source: Enrichr library Rummagene transcription factors
Set type: gene sets mined from supplementary tables of open-access papers
Resource: https://rummagene.com/

Genes (25):
CEP57, CLPX, DNTTIP1, FBXL12, HDAC8, HNRNPD, ING2, METAP2, METTL6, MLH1, MRPL32, MRPL44, MRPL47, NAA10, NGLY1, NOA1, PPFIA1, PPWD1, PXMP4, SFR1, TIAL1, TIMM17A, TIMM50, TSN, TXN

Gene set: PMC3253802-pone.0029922.s001.pdf-116-ZBTB41 ZBTB41
Study: PMC3253802
